# MIS18BP1

Organism: Homo sapiens
Source: miEAA, NPInter mature

microRNAs (12):
hsa-miR-130a-3p, hsa-miR-130b-3p, hsa-miR-139-3p, hsa-miR-217-5p, hsa-miR-301a-3p, hsa-miR-301b-3p, hsa-miR-361-3p, hsa-miR-3666, hsa-miR-4295, hsa-miR-454-3p, hsa-miR-613, hsa-miR-670-5p
